Organism: Homo sapiens
Source: Gene Ontology annotations
Aspect: biological process
Evidence codes: IBA biological aspect of ancestor; IDA direct assay; IEA electronic annotation; NAS non-traceable author statement; TAS traceable author statement

Genes annotated directly (8):
- OS9 (OS9 endoplasmic reticulum lectin): involved in, IDA PMID:18417469; IBA
- RER1: involved in, IBA
- PDIA2 (protein disulfide isomerase family A member 2): involved in, TAS PMID:8561901
- ERLEC1 (endoplasmic reticulum lectin 1): involved in, IBA
- KDELR2: involved in, IEA; IBA
- KDELR1: involved in, IEA; IBA
- GPAA1 (glycosylphosphatidylinositol anchor attachment 1): involved in, NAS PMID:12052837
- KDELR3: involved in, IEA; IBA

GO term: protein retention in ER lumen
The retention in the endoplasmic reticulum (ER) lumen of soluble resident proteins. Sorting receptors retrieve proteins with ER localization signals, such as KDEL and HDEL sequences or some transmembrane domains, that have escaped to the cis-Golgi network and return them to the ER. Abnormally folded proteins and unassembled subunits are also selectively retained in the ER.
Identifier: GO:0006621
Parent terms: is a maintenance of protein localization in endoplasmic reticulum
